HEREDITARY SENSORY AND AUTONOMIC NEUROPATHY
Homo sapiens, Enrichr library ClinVar 2025

Set type: genes associated with a disease
Resource: https://www.ncbi.nlm.nih.gov/clinvar/

Genes (9):
- CCT5 (chaperonin containing TCP1 subunit 5)
- DST (dystonin)
- KDELR2 (KDEL endoplasmic reticulum protein retention receptor 2)
- KIF1A (kinesin family member 1A)
- PRDM12 (PR/SET domain 12)
- RETREG1 (reticulophagy regulator 1)
- SCN11A (sodium voltage-gated channel alpha subunit 11)
- SPTLC1 (serine palmitoyltransferase long chain base subunit 1)
- WNK1 (WNK lysine deficient protein kinase 1)
